Set: SEC23A-AS1
Species: Homo sapiens
Database: Enrichr library lncHUB lncRNA Co-Expression
Set type: genes whose expression correlates most with the named gene across public RNA-seq samples
Resource: https://amp.pharm.mssm.edu/lnchub/

Genes (100):
- ABCC9 (ATP binding cassette subfamily C member 9)
- ACTG2 (actin gamma 2, smooth muscle)
- ACTN1 (actinin alpha 1)
- AFAP1 (actin filament associated protein 1)
- ALDH1B1 (aldehyde dehydrogenase 1 family member B1)
- ASB2 (ankyrin repeat and SOCS box containing 2)
- BAG2 (BAG cochaperone 2)
- CACNA1C (calcium voltage-gated channel subunit alpha1 C)
- CALD1 (caldesmon 1)
- CALU (calumenin)
- CDC42BPB (CDC42 binding protein kinase beta)
- CEP295NL (CEP295 N-terminal like)
- CFL2 (cofilin 2)
- CNN1 (calponin 1)
- CORO1C (coronin 1C)
- CPED1 (cadherin like and PC-esterase domain containing 1)
- DDR2 (discoidin domain receptor tyrosine kinase 2)
- DUSP3 (dual specificity phosphatase 3)
- EHD2 (EH domain containing 2)
- EML1 (EMAP like 1)
- EOGT (EGF domain specific O-linked N-acetylglucosamine transferase)
- FAM114A1 (family with sequence similarity 114 member A1)
- FBXL18 (F-box and leucine rich repeat protein 18)
- FERMT2 (FERM domain containing kindlin 2)
- FILIP1 (filamin A interacting protein 1)
- FILIP1L (filamin A interacting protein 1 like)
- FLNA (filamin A)
- FLNC (filamin C)
- FOXN3 (forkhead box N3)
- FOXO3B (forkhead box O3B)
- FYCO1 (FYVE and coiled-coil domain autophagy adaptor 1)
- GJC1 (gap junction protein gamma 1)
- GNG12 (G protein subunit gamma 12)
- HARBI1 (harbinger transposase derived 1)
- HSPG2 (heparan sulfate proteoglycan 2)
- IGF2R (insulin like growth factor 2 receptor)
- IRAG1 (inositol 1,4,5-triphosphate receptor associated 1)
- ITGB1 (integrin subunit beta 1)
- JPH2 (junctophilin 2)
- KANK2 (KN motif and ankyrin repeat domains 2)
- KCNMA1 (potassium calcium-activated channel subfamily M alpha 1)
- KCNMB1 (potassium calcium-activated channel subfamily M regulatory beta subunit 1)
- KLHL20 (kelch like family member 20)
- LMOD1 (leiomodin 1)
- LSM11 (LSM11, U7 small nuclear RNA associated)
- MAP3K20 (mitogen-activated protein kinase kinase kinase 20)
- MBTPS2 (membrane bound transcription factor peptidase, site 2)
- MFAP3 (microfibril associated protein 3)
- MGAT2 (alpha-1,6-mannosyl-glycoprotein 2-beta-N-acetylglucosaminyltransferase)
- MMP14 (matrix metallopeptidase 14)
- MRGPRF (MAS related GPR family member F)
- MROH8 (maestro heat like repeat family member 8)
- MSRB3 (methionine sulfoxide reductase B3)
- MYH11 (myosin heavy chain 11)
- MYH9 (myosin heavy chain 9)
- MYLK (myosin light chain kinase)
- MYOCD (myocardin)
- NDE1 (nudE neurodevelopment protein 1)
- NEDD4 (NEDD4 E3 ubiquitin protein ligase)
- NEXN (nexilin F-actin binding protein)
- NID1 (nidogen 1)
- PALLD (palladin, cytoskeletal associated protein)
- PANX1 (pannexin 1)
- PARVA (parvin alpha)
- PDLIM3 (PDZ and LIM domain 3)
- PGAM4 (phosphoglycerate mutase family member 4)
- PLN (phospholamban)
- POPDC1 (popeye domain cAMP effector 1)
- POTEE (POTE ankyrin domain family member E)
- POTEF (POTE ankyrin domain family member F)
- PPP1R12A (protein phosphatase 1 regulatory subunit 12A)
- PPP1R12B (protein phosphatase 1 regulatory subunit 12B)
- PRKG1 (protein kinase cGMP-dependent 1)
- PRUNE2 (prune homolog 2 with BCH domain)
- RAB23 (RAB23, member RAS oncogene family)
- RBFOX2 (RNA binding fox-1 homolog 2)
- RPEL1 (ribulose-5-phosphate-3-epimerase like 1)
- SEC23A (SEC23 homolog A, COPII component)
- SEC24A (SEC24 homolog A, COPII component)
- SEPTIN10 (septin 10)
- SLMAP (sarcolemma associated protein)
- SMTN (smoothelin)
- SSH1 (slingshot protein phosphatase 1)
- STON1-GTF2A1L (STON1-GTF2A1L readthrough)
- SVIL (supervillin)
- SYDE1 (synapse defective Rho GTPase activating protein 1)
- SYNM (synemin)
- SYNPO2 (synaptopodin 2)
- TANGO6 (transport and golgi organization 6 homolog)
- TEAD1 (TEA domain transcription factor 1)
- TGFB1I1 (transforming growth factor beta 1 induced transcript 1)
- TLN1 (talin 1)
- TMED7-TICAM2 (TMED7-TICAM2 readthrough)
- TSHZ3 (teashirt zinc finger homeobox 3)
- TTLL11 (tubulin tyrosine ligase like 11)
- VCL (vinculin)
- WDR1 (WD repeat domain 1)
- WDR44 (WD repeat domain 44)
- ZFP91-CNTF (ZFP91-CNTF readthrough (NMD candidate))
- ZNF699 (zinc finger protein 699)
